Organism: Homo sapiens
Source: Enrichr library Rare Diseases GeneRIF Gene Lists
Set type: genes associated with a disease
Resource: https://www.ncbi.nlm.nih.gov/gene/about-generif

Genes (16):
- ACVR1 (activin A receptor type 1)
- AMH (anti-Mullerian hormone)
- AR (androgen receptor)
- CYP17A1 (cytochrome P450 family 17 subfamily A member 1)
- DHH (desert hedgehog signaling molecule)
- HGF (hepatocyte growth factor)
- HSD17B3 (hydroxysteroid 17-beta dehydrogenase 3)
- LHCGR (luteinizing hormone/choriogonadotropin receptor)
- MAP3K4 (mitogen-activated protein kinase kinase kinase 4)
- NR5A1 (nuclear receptor subfamily 5 group A member 1)
- SOX11 (SRY-box transcription factor 11)
- SOX9 (SRY-box transcription factor 9)
- SRD5A2 (steroid 5 alpha-reductase 2)
- SRY (sex determining region Y)
- TSPYL1 (TSPY like 1)
- ZNRF3 (zinc and ring finger 3)

Set: XY Female
